cytoskeleton
Homo sapiens, Harmonizome dataset GO Cellular Component Annotations 2025

Any of the various filamentous elements that form the internal framework of cells, and typically remain after treatment of the cells with mild detergent to remove membrane constituents and soluble components of the cytoplasm. The term embraces intermediate filaments, microfilaments, microtubules, the microtrabecular lattice, and other structures characterized by a polymeric filamentous nature and long-range order within the cell. The various elements of the cytoskeleton not only serve in the maintenance of cellular shape but also have roles in other cellular functions, including cellular movement, cell division, endocytosis, and movement of organelles. (Gene Ontology, GO_0005856)

Link: http://amigo.geneontology.org/amigo/term/GO:0005856
Set type: cellular component
Association: gene-cellular component associations from curated gene annotations
Measurement: association by literature curation

Genes (695):
AAMP, ABL1, ABL2, ABLIM1, ABLIM2, ABLIM3, ABRA, ACACA, ACTA1, ACTA2, ACTBL2, ACTC1, ACTG1, ACTG2, ACTL10, ACTL7B, ACTL8, ACTL9, ACTN2, ACTN4, ACTR2, ACTR3, ACTRT1, ACTRT2, ACTRT3,
ADAM17, ADCY10, ADCY8, ADD1, ADD2, ADD3, ADRB2, AFAP1, AGBL1, AGBL2, AGBL3, AGBL4, AGBL5, AGTPBP1, AHNAK, AIF1L, AK9, AKAP13, AKAP4, AKAP9, AKT1, ALDOC, ALMS1, ALOX15B, AMBRA1,
AMPH, ANAPC7, ANG, ANK1, ANK3, ANKRD23, ANLN, AOX1, APBB3, APPL1, ARC, ARHGAP21, ARHGAP32, ARHGAP33, ARHGAP6, ARHGDIA, ARHGDIB, ARHGEF2, ARL13B, ARL2, ARL3, ARL6, ARPC1A, ARPC1B, ARPC2,
ARPC3, ARPC5, ARSJ, ATP12A, ATXN7, AURKA, AURKB, AUTS2, AVIL, AXL, BAIAP2, BAIAP2L1, BARX2, BASP1, BCAS3, BFSP2, BICD1, BIN1, BIN3, BIRC5, BMERB1, BPIFB4, BUD31, C10orf90, C15orf62,
CALD1, CAPZA1, CAPZA2, CAPZA3, CAPZB, CARMIL2, CASK, CASP8, CATIP, CCDC110, CCDC14, CCDC146, CCNA1, CCNB2, CCSER2, CCT3, CD274, CD2AP, CDC42BPA, CDC42BPB, CDC42BPG, CDC42EP1, CDC42EP2, CDC42EP3, CDC42EP4,
CDC42EP5, CDCA8, CDH26, CDK16, CDK5RAP2, CENPE, CENPQ, CENPV, CEP131, CEP295, CFAP276, CFAP58, CFL2, CHORDC1, CIMAP1A, CIMAP1B, CIMAP1C, CIMAP1D, CKAP2, CKAP2L, CKAP5, CLIC4, CLIC5, CLIP1, CLK3,
CLU, CNN1, CNN2, CNN3, CORIN, CORO1C, CORO2B, CR1, CROCC, CSNK1D, CTTN, CTTNBP2NL, CXCR2, DAPK1, DBN1, DBT, DCTN1, DCX, DDR2, DDX20, DDX60, DENND2A, DES, DGKH, DGKQ,
DHX9, DISC1, DMD, DMTN, DNAAF5, DNAI1, DNAJA1, DNALI1, DPYSL2, DRC9, DST, DSTN, DTNA, DTNBP1, DYNLL1, DYNLL2, DYRK1A, DYRK2, DYRK3, DYRK4, DZIP1L, EDA, EFR3B, EML1, EML3,
EML4, ENKD1, EPB41, EPB41L1, EPB41L2, EPB41L3, EPB41L4A, EPB41L4B, EPB41L5, EPB42, EPHA3, EPPK1, ESRRA, EVPL, EXD2, EZR, FAM107A, FAM161B, FER, FES, FGR, FHOD1, FILIP1, FILIP1L, FKBP6,
FLII, FLNA, FLNB, FLT1, FMN2, FMNL3, FOXA3, FRMD3, FRMD5, FSCN1, FSCN2, FSCN3, FYB1, FZR1, GABRG3, GAPDH, GAS2L3, GBP1, GFAP, GFRAL, GRHL3, GSN, GTF2F2, GTSE1, GUCA1B,
GYPC, GYS2, H1-0, HAP1, HAUS3, HAX1, HINT1, HIP1, HMMR, HNRNPC, HOXA13, HOXC8, HSD3B1, HSD3B2, HSDL1, HSPB1, HTRA2, HYPK, IFIT5, IFT38, IFT43, IFT88, IGF2BP2, ILK, INCENP,
ING4, INTS6, IQGAP1, IQGAP2, ITGB1BP1, ITPKA, ITPKB, JPT1, JUP, KALRN, KANK1, KANK3, KANK4, KANSL2, KATNA1, KATNAL1, KATNAL2, KATNB1, KATNBL1, KIAA1671, KIF18A, KIF2C, KIF3A, KIF3B, KIFAP3,
KIFC3, KLF4, KLHL14, KLHL17, KLHL2, KLHL20, KLHL22, KLHL27, KLHL4, KLHL41, KLHL5, KMT5B, KNTC1, KRT1, KRT10, KRT12, KRT13, KRT14, KRT15, KRT16, KRT17, KRT18, KRT19, KRT2, KRT20,
KRT23, KRT24, KRT25, KRT26, KRT27, KRT28, KRT31, KRT32, KRT33A, KRT33B, KRT34, KRT35, KRT36, KRT37, KRT38, KRT39, KRT4, KRT40, KRT7, KRT77, KRT8, KRT80, KRT9, LAD1, LDB3,
LIMA1, LIMCH1, LIMD2, LLGL1, LMOD1, LMOD2, LMOD3, LOC100653049, LOC112694756, LRPPRC, LRRC10, LRRC25, LRRFIP1, LRRIQ1, LSP1, LUZP1, LYST, MACF1, MAEA, MAP4, MAP7, MAP7D1, MAP7D2, MAP7D3, MAPK1,
MAPK3, MAPRE2, MAPRE3, MAPT, MARCKS, MARK1, MARK4, MAST2, MCF2, MDN1, MFHAS1, MICAL1, MID1IP1, MMP14, MPP2, MPP4, MPRIP, MPZL2, MSN, MSRB1, MTCL1, MTRR, MTSS1, MTSS2, MTUS1,
MTUS2, MVP, MYH9, MYL2, MYLK, MYLK3, MYO15A, MYO19, MYO1A, MYO1B, MYO1D, MYO1E, MYO1F, MYO1G, MYO1H, MYO5A, MYO5B, MYO5C, MYO6, MYO7A, MYO7B, MYO9B, MYOT, MYOZ1, MYOZ2,
MYOZ3, NANOS1, NAV1, NCAPG, NCOA3, NCOA5, NDC1, NDOR1, NDRG1, NEB, NEFH, NEFM, NES, NEURL1B, NEXN, NF2, NHERF1, NISCH, NOD2, NOL9, NPFFR2, NPM3, NR1I2, NSMF, NTN1,
NUAK1, NUDCD2, NUP85, OCRL, ODF2, ONECUT2, OPHN1, OVGP1, P4HB, PALLD, PARVA, PARVB, PARVG, PAWR, PCDHA4, PCIF1, PCLO, PCM1, PDLIM1, PDLIM4, PDLIM5, PDLIM7, PDXP, PEAK1, PEAK3,
PFDN5, PHLDB2, PIK3R4, PINK1, PKD2L1, PKN2, PKP4, PLA2G6, PLEC, PLEKHN1, PLK1, PMM2, POTEE, POTEF, POTEI, POTEJ, PPL, PPP1R12A, PPP1R42, PPP1R9A, PPP1R9B, PPP2CA, PPP2R1A, PPP2R3C, PQBP1,
PRC1, PREPL, PRKCE, PRKCI, PSMD10, PSRC1, PTK2, PTPN7, RAB8A, RAC2, RARA, RASSF1, RBM39, RELL1, RGS22, RHBG, RHOBTB1, RHOBTB2, RHOF, RHOG, RIGI, RIPK2, RIPOR2, RNASE1, RND1,
ROCK1, ROCK2, RPGRIP1, RUSC1, S100A12, S100A8, S100A9, S100B, SACK1D, SAMD14, SAP30BP, SAXO1, SAXO2, SCAF1, SCIN, SCLT1, SCNN1D, SDCBP, SELE, SEPTIN1, SEPTIN10, SEPTIN11, SEPTIN12, SEPTIN14, SEPTIN2,
SEPTIN3, SEPTIN4, SEPTIN5, SEPTIN6, SEPTIN7, SEPTIN8, SEPTIN9, SESTD1, SHLD2, SHMT2, SHROOM2, SHROOM3, SHROOM4, SHTN1, SIPA1L1, SKA1, SLAIN2, SLC1A6, SLC25A23, SLC30A9, SLC4A1, SLC8A3, SMARCA2, SMTN, SNAP25,
SNCA, SNTG1, SORBS2, SPAG6, SPAST, SPATA7, SPECC1L, SPESP1, SPPL2B, SPRY2, SPTA1, SPTAN1, SPTB, SPTBN1, SRCIN1, STK38L, STN1, STOM, STOML2, STPG3, SVIL, SWAP70, SYCE1L, SYN1, SYNE2,
SYNM, SYNPO, SYNPO2, SYNPO2L, TAF1A, TAF5, TAGLN2, TAGLN3, TAOK1, TAOK2, TAX1BP3, TBCA, TBCB, TBCC, TCHH, TEC, TEKT1, TEKT2, TEKT3, TEKT4, TEKT5, TENM1, TEX35, THAP6, TLN2,
TM4SF19, TMEM138, TMEM237, TMEM63B, TMEM9, TMOD1, TMOD2, TMOD3, TMOD4, TNIK, TOPBP1, TOX4, TPM1, TPM2, TPM3, TPM4, TPX2, TRIOBP, TRIP6, TRMT10A, TRPC4, TTBK2, TTC17, TTLL3, TTLL6,
TTLL8, TUBA1A, TUBA1B, TUBA1C, TUBA3C, TUBA3D, TUBA3E, TUBA4A, TUBA8, TUBB, TUBB2A, TUBB2B, TUBB3, TUBB4A, TUBB4B, TUBB6, TUBB8, TUBB8B, TUBG2, TUBGCP4, TWF1, USH1G, USP32, UTRN, UXT,
VASP, VCL, VHL, VIL1, VILL, VIM, VPS72, WAS, WASF1, WASF2, WASL, WDR11, WIPF1, ZBTB35, ZBTB49, ZC3H12A, ZNF397, ZNF415, ZNF74, ZYX
